Organism: Homo sapiens
Source: Enrichr library PheWeb 2019
Set type: genes mapped to variants associated with a trait
Resource: http://pheweb.sph.umich.edu/

Genes (33):
- GLIS1 (GLIS family zinc finger 1)
- NINJ2 (ninjurin 2)
- DNAH5 (dynein axonemal heavy chain 5)
- ST13 (ST13 Hsp70 interacting protein)
- CD180 (CD180 molecule)
- FASTKD2 (FASTK mitochondrial RNA regulator 2)
- OTC (ornithine transcarbamylase)
- MERTK (MER proto-oncogene, tyrosine kinase)
- RAB31 (RAB31, member RAS oncogene family)
- NCAM2 (neural cell adhesion molecule 2)
- CDKAL1 (CDKAL1 threonylcarbamoyladenosine tRNA methylthiotransferase)
- HIPK2 (homeodomain interacting protein kinase 2)
- SLITRK6 (SLIT and NTRK like family member 6)
- VPS53 (VPS53 subunit of GARP complex)
- TCF7L2 (transcription factor 7 like 2)
- ADAM23 (ADAM metallopeptidase domain 23)
- SLC4A3 (solute carrier family 4 member 3)
- HACE1 (HECT domain and ankyrin repeat containing E3 ubiquitin protein ligase 1)
- FRMD4B (FERM domain containing 4B)
- AEBP2 (AE binding protein 2)
- ZNF536 (zinc finger protein 536)
- CCDC73 (coiled-coil domain containing 73)
- XPNPEP3 (X-prolyl aminopeptidase 3)
- JMY (junction mediating and regulatory protein, p53 cofactor)
- TSPAN7 (tetraspanin 7)
- GYPA (glycophorin A (MNS blood group))
- GYPB (glycophorin B (MNS blood group))
- HLA-DRA (major histocompatibility complex, class II, DR alpha)
- ANK2 (ankyrin 2)
- FTO (FTO alpha-ketoglutarate dependent dioxygenase)
- MTRNR2L13 (MT-RNR2 like 13 (pseudogene))
- HS6ST3 (heparan sulfate 6-O-sulfotransferase 3)
- GCA (grancalcin)

Gene list: Type 2 diabetes
